# LHX5 (LIM homeobox 5)

Organism: Homo sapiens
Source: ChEA3 tissue library, cervix
Content: genes co-expressed with the factor in samples of this tissue

Co-expressed genes (300):
APLN, OR5P4P, CCK, OR5P3, RP11-30M20.1, AC009310.1, RP6-191P20.3, RFX6, VGLL1, RP11-44N12.4, RP11-811I15.1, PSG11, OR5P2, SYCE1, SUMO2P2, PSG5, GPRC6A, VOPP1, RP11-690D19.4, RP11-589C21.2, PSG7, RP11-780M14.1, OR6L1P, GBX1, OR5P1P,
HEPHL1, RP1-305G21.1, MTCO3P15, MTATP6P15, MTRF1LP2, PSG6, PSG3, PSMC1P10, RP11-87N3.6, MTCO1P15, AP000350.6, RP11-5A11.2, PSG1, VTA1P2, RP11-528A10.2, OR6V1, KRT81, GALNT18, MTND2P26, SLC2A2, MTCO2P15, SLC16A2, PSG9, RPL5P13, HMGN2P10,
TEX13B, RAB19, MRPL57P7, EGFR, NMNAT2, CNBD1, KB-1205A7.1, KB-1517D11.2, GALNT12, KCNS1, WTAPP1, MUSK, RP11-601H16.1, TCHHL1, CEACAMP8, AC105402.2, ASB2, KB-1562D12.2, DLG1, SERPINE1, RP11-5A11.1, KLF7P1, IRX4, AC069282.6, ZNF444P1,
MTND6P7, TDRD9, RP11-144O23.22, ANKRD30BL, RP11-44N17.1, GAPDHP36, RP11-528A10.1, EIF1AXP2, AC073387.2, SMC1B, AL590763.16, UBBP5, ZFYVE9P2, TMEM123, PSMA2P2, KCNS2, CEACAMP7, DYNC2H1, RPS12P5, CAB39, OR10V1, OR10A6, PSG4, AC003958.1, KRT41P,
BOLA3P1, DLK2, CEACAMP10, ADAMTS16, RD3L, NETO2, BBOX1, OR4F15, NIPSNAP2, KB-1562D12.3, DISP3, FREM3, RP11-657G5.2, RP11-1082L8.1, RPL39P31, TAS2R39, GPRIN1, INHBB, FRMD6, KRT14, AP000619.5, NLRP10, SLCO6A1, LSM3P4, RUNX2,
AXL, ATP5MC1P5, BIRC2, TMEM256P2, SYCP2, CTAGE8, MYBPHL, PRIMA1, MARCHF4, AF196972.3, ZNRF2P3, AMOTL1, WNT7A, RP11-395A23.1, KB-1269D1.8, EDN1, TRBV12-4, PKD1L1, PDP1, INA, SMURF2, ANXA8L1, PAK6, NTF4, MAGOH3P,
KRT16P6, RP11-615I2.3, KIAA1549L, SOX15, TNS3, TCAM1P, CRYBA2, CAPN1, AC096664.2, RP11-34P13.15, ADORA2BP1, GRHL2, RP11-737F10.1, RASGRF1, MEI1, RP11-641C17.4, KRT9, RP4-761I2.5, AC074367.1, ESRP1, MTND6P19, SAMD9, THEM5, RP11-136F16.2, RP11-489M13.3,
MRPS33P4, SACK1B, AFAP1L1, AC006026.12, DLC1, OTOP3, RP11-14J16.1, CAV1, RP11-292B8.2, CCT6A, RP11-491H9.4, TES, LYPD1, RP11-299L17.1, AC009961.5, NFU1P2, FAM111A, MICAL2, GRID2IP, PRR30, IL24, ACTN1, INSM2, OR12D3, IKZF2,
RP11-678L1.1, KCNB2, WNT10A, FUT8, PYGL, PLA2G2F, YBX1P8, RP11-467D10.2, DEK, RP11-986E7.2, RBM17P2, RP11-673D15.7, PRB3, STK3, MTCO1P19, CHM, LRATD2, RP11-708H21.1, DCUN1D5, CSH2, NIBAN1, NOP56P2, EDARADD, HCG4, ARFGEF1,
OSBPL9P4, KLF7, PRB4, DPY19L2P1, LRRN4, EHF, GYPB, MTND1P36, RP1-138B7.4, CHCHD2, GALNT14, RP11-54I5.1, KRT34, CAV2, OR2A7, RP11-811O14.1, PKP2, MTCL2, SDK1, SHOC1, CRACDL, PCLO, APMAP, C1orf74, PPP4R4,
TUBA3C, BNIP3P38, STON2, ANXA8, GNAO1, RP11-298A10.1, FCHSD2, ALK, SPIN4, KISS1, RPL7AP38, KCNK10, TXNDC8, KCNS3, VAX1, CXADRP2, FGD3, EIF1P7, KLK8, KRT19, MKRN5P, AC114812.10, FAM20C, GXYLT1P3, HSPE1P28,
PKNOX2, KLK5, RP11-745H7.1, ATL3, RP11-758N13.3, IGFBPL1, GOLT1A, IGF2BP2, SH3RF2, GCK, COL17A1, RP11-554D14.3, MTATP6P9, KRTAP2-3, RBM17P1, ZBED4, MRPL57P8, STMN3, RP11-336F14.1, JAG2, GFI1, SLC9C1, OR5E1P, PRKCI, CTC-518B2.8
